Gene list: Nonproliferative Diabetic Retinopathy
Species: Homo sapiens
Database: Harmonizome dataset DisGeNET Gene-Disease Associations
Link: https://www.disgenet.org/browser/0/1/0/C0004606
Set type: disease
Association: gene-disease associations curated from genetic association studies
Measurement: genetic association by data aggregation from genome-wide association and other genetic association studies

Genes (36):
ACE, AGER, AGT, AKR1A1, ANGPT2, ANGPTL3, ANGPTL4, ANGPTL8, CASP1, CHN2, CNTF, CXCL8, EDN1, EGF, EPO, FGF1, GDNF, GFER, HGF, HP, IFNG, IL1B, IL26, IL6, KMT2D,
NGF, PGF, PLA2G7, PLXNA2, RBP3, SORD, TGFB1, TGFB2, TNF, VEGFA, VPS51
